# monocarboxylic acid binding

Organism: Homo sapiens
Source: Harmonizome dataset GO Molecular Function Annotations 2015
Set type: molecular function

Interacting selectively and non-covalently with a monocarboxylic acid, any organic acid containing one carboxyl (COOH) group or anion (COO-). (Gene Ontology, GO_0033293)

Genes (59):
ACACB, ACOX1, ADH5, AKR1C1, AKR1C2, ALB, ALOX5AP, APOC1, CRABP1, CRABP2, CYP26A1, CYP26B1, CYP26C1, FABP1, FABP2, FABP3, FABP4, FABP5, FFAR4, HLCS, HNF4A, IGF2R, LCN12, LRAT, MCCC1,
NDUFAB1, NR1H4, NR2F2, OXER1, PC, PCCA, PLA2G1B, PMP2, PPARD, PPARG, PTGDS, PYGL, RARA, S100A8, S100A9, SCP2, SERPINA5, SNCA, STARD5, STX3, UGT1A1, UGT1A10, UGT1A3, UGT1A4, UGT1A6,
UGT1A7, UGT1A8, UGT1A9, UGT2B15, UGT2B17, UGT2B4, UGT2B7, VDR, VIL1

Link: http://amigo.geneontology.org/amigo/term/GO:0033293
